HESPERETIN
Homo sapiens, DGIdb

Targets (9):
- NR1H3 (nuclear receptor subfamily 1 group H member 3): DTC
- TGFBR2 (transforming growth factor beta receptor 2): DTC
- CYP2C9 (cytochrome P450 family 2 subfamily C member 9): DTC
- CYP2C19 (cytochrome P450 family 2 subfamily C member 19): DTC
- CYP3A4 (cytochrome P450 family 3 subfamily A member 4): DTC
- DGAT1 (diacylglycerol O-acyltransferase 1): TTD
- CYP1A2 (cytochrome P450 family 1 subfamily A member 2): DTC
- HIF1A (hypoxia inducible factor 1 subunit alpha): DTC
- PPARG (peroxisome proliferator activated receptor gamma): DTC
